MLXIPL (MLX interacting protein like)
Homo sapiens, TFLink, small- and large-scale evidence

Targets (1):
- TXNIP (thioredoxin interacting protein)
